Disease: Perinatal HIV infection
Species: Homo sapiens
Database: DisGeNET, all sources
UMLS: C3160847
Class: Disease or Syndrome

Score below 0.1, mostly text-mined (8):
AGRP, ARTN, GEM, IFNG, IL10, KIR3DL1, APOL1, CD163
